Organism: Caenorhabditis elegans
Source: WormEnrichr library GO Biological Process AutoRIF Predicted zscore
Set type: genes predicted for the term from their co-expression with genes already linked to it

Genes (200):
cdc-25.2, lron-11, mig-2, his-72, C16H3.3, pbrm-1, hpl-1, fbxb-77, cnt-2, flh-2, cwn-2, hpk-1, B0250.12, dct-1, T02E9.5, cpg-24, skr-20, mab-20, baz-2, pptr-1, epc-1, clec-266, mbk-2, unc-62, syd-2,
lsy-22, mps-2, twf-2, tlp-1, ins-34, T23C6.4, elof-1, hil-3, skr-21, ldb-1, unc-120, C08F1.10, C06E1.1, hmg-1.1, C05G5.5, ham-1, W04A8.4, ceh-37, cst-1, nra-3, C40A11.3, F43G6.4, chdp-1, vab-3, ztf-6,
ceh-86, flcn-1, cey-1, pqn-53, arrd-4, F48F7.6, ddr-2, EEED8.15, igcm-4, faxc-1, C40A11.4, ceh-32, epn-1, sex-1, lgl-1, tsp-17, C17H11.6, C08F1.11, his-24, F52G3.1, Y51H4A.1, hmg-1.2, sto-1, efhd-1, ced-11,
gldi-4, F53B3.5, C06A6.2, inx-2, T22B7.4, htz-1, dmd-5, pab-2, R11G1.7, plr-1, ceh-16, F57A8.1, inx-3, bed-2, ain-1, C40A11.2, dgn-1, ife-4, F33E2.5, cdc-14, C05D9.7, F57G12.1, lin-66, ceh-20, ags-3,
somi-1, dsh-1, igcm-3, cec-1, M03D4.4, spig-12, T28F4.1, F20C5.6, C40A11.6, eya-1, ZK484.3, mig-10, mec-8, let-60, ergi-1, let-526, dsl-3, hlh-14, M01B2.10, goa-1, bet-2, gei-4, fox-1, let-607, syd-9,
fkh-2, Y17G9B.2, fbxc-40, sys-1, mnp-1, Y49A10A.2, lin-32, pmk-1, casc-3, Y65A5A.1, C56E6.2, cnd-1, scpl-3, F48E3.6, unc-130, K04B12.2, arf-1, ceh-36, pat-9, T24B8.3, R02D5.1, mig-13, cki-1, T09B4.5, sfrp-1,
C05E11.3, dpy-27, fbxb-88, alg-2, sdn-1, fkb-7, let-19, kal-1, F59C12.3, ebax-1, tbx-2, bath-38, fbxb-101, T26C12.3, F53G2.1, lbp-1, cfz-2, irx-1, F09C8.2, Y105E8B.7, bath-9, zig-10, exc-9, ceh-58, tcl-2,
C35E7.5, F13C5.2, pha-4, pxd-1, F58H1.5, ZK512.1, F54D5.5, afd-1, elt-1, tsp-21, unc-97, arx-6, unc-84, pqn-21, ceh-27, exc-4, hil-2, rabr-1, EEED8.2, hmg-11, vab-23, fbxc-51, nova-1, H28G03.2, cyd-1

Gene list: regulation of mesodermal cell differentiation (GO:1905770)
